# CCGAGCG

Organism: Gallus gallus
Source: miEAA, miRBase Seed family mature

microRNAs (1):
gga-miR-7471-3p
